arginine metabolic process
Macaca mulatta, Gene Ontology annotations

The chemical reactions and pathways involving arginine, 2-amino-5-(carbamimidamido)pentanoic acid.

Identifier: GO:0006525
Synonyms: arginine metabolism
Parent terms: is a amino acid metabolic process; is a carboxylic acid metabolic process
Child terms with annotated genes: L-arginine biosynthetic process (6); L-arginine catabolic process (7)
Aspect: biological process
Evidence codes: IBA biological aspect of ancestor; IEA electronic annotation

Genes annotated directly (5):
- ASL (argininosuccinate lyase): involved in, IEA
- DDAH1 (dimethylarginine dimethylaminohydrolase 1): involved in, IBA
- ARG1 (arginase 1): involved in, IBA; IEA
- FH (fumarate hydratase): involved in, IEA
- ARG2 (arginase 2): involved in, IEA; IBA

Further genes annotated to more specific terms (10):
- A0A1D5Q0Q7
- AGMAT (agmatinase (putative))
- ASS1 (argininosuccinate synthase 1)
- LOC702037 (argininosuccinate synthase)
- NAGS (N-acetylglutamate synthase)
- NOS1 (nitric oxide synthase 1)
- NOS2 (nitric oxide synthase 2)
- NOS3 (nitric oxide synthase 3)
- OAT (ornithine aminotransferase)
- OTC (ornithine transcarbamylase)
